detection of mechanical stimulus
Homo sapiens, Gene Ontology annotations

The series of events by which a mechanical stimulus is received and converted into a molecular signal.

Identifier: GO:0050982
Parent terms: is a detection of external stimulus; is a detection of abiotic stimulus; is a response to mechanical stimulus
Child terms with annotated genes: detection of renal blood flow (1); detection of muscle stretch (7); detection of mechanical stimulus involved in sensory perception (31)
Aspect: biological process
Evidence codes: IBA biological aspect of ancestor; IDA direct assay; IEA electronic annotation; IMP mutant phenotype; ISS sequence or structural similarity; TAS traceable author statement

Genes annotated directly (7):
- ANO3 (anoctamin 3): involved in, IEA
- CTNNB1 (catenin beta 1): involved in, IEA
- JUP (junction plakoglobin): involved in, IDA PMID:18937352; IEA
- PECAM1 (platelet and endothelial cell adhesion molecule 1): involved in, IMP (causally upstream of vasodilation) PMID:26706435
- PKD1 (polycystin 1, transient receptor potential channel interacting): involved in, ISS
- PKD2 (polycystin 2, transient receptor potential cation channel): involved in, ISS; IBA
- TCAP (titin-cap): involved in, TAS PMID:17921333

Genes annotated directly: involved in, IBA (8):
- PIEZO1 (piezo type mechanosensitive ion channel component 1 (Er blood group))
- PIEZO2 (piezo type mechanosensitive ion channel component 2)
- PKD1L1 (polycystin 1 like 1, transient receptor potential channel interacting)
- PKD1L2 (polycystin 1 like 2 (gene/pseudogene))
- PKD1L3 (polycystin 1 like 3, transient receptor potential channel interacting)
- PKD2L1 (polycystin 2 like 1, transient receptor potential cation channel)
- PKD2L2 (polycystin 2 like 2, transient receptor potential cation channel)
- PKDREJ (polycystin family receptor for egg jelly)

Further genes annotated to more specific terms (35):
TMEM120A, KCNA1, CAV3, TMC1, KCNQ1, COL11A1, NTRK1, REST, CHRNA10, KIT, SCN11A, BACE1, PDZD7, KCNK4, HTR2A, LHFPL5, TRPA1, CXCL12, MKKS, ADGRV1, SCN1A, ITGA2, TMC2, PTPRQ, SCN10A,
SCN9A, TTN, TNF, WHRN, KCNK2, TMEM87A, CDH2, CSRP3, PTK2, HPN
